# photoreceptor cell cilium (GO:0097733)

Organism: Homo sapiens
Source: miEAA, GO Annotations indirect mature

microRNAs (49):
hsa-let-7b-5p hsa-let-7c-5p hsa-miR-1178-3p hsa-miR-1207-3p hsa-miR-1292-3p hsa-miR-1306-5p hsa-miR-149-5p hsa-miR-1827 hsa-miR-184 hsa-miR-188-3p hsa-miR-2276-5p hsa-miR-326 hsa-miR-329-3p hsa-miR-330-5p hsa-miR-342-5p hsa-miR-3612 hsa-miR-362-3p hsa-miR-363-5p hsa-miR-4639-3p hsa-miR-4643 hsa-miR-4651 hsa-miR-4664-5p hsa-miR-4667-5p hsa-miR-4690-3p hsa-miR-4696
hsa-miR-4700-5p hsa-miR-4731-5p hsa-miR-4779 hsa-miR-4804-5p hsa-miR-532-3p hsa-miR-5685 hsa-miR-608 hsa-miR-637 hsa-miR-650 hsa-miR-6737-5p hsa-miR-6745 hsa-miR-6747-5p hsa-miR-6812-5p hsa-miR-6819-5p hsa-miR-6825-5p hsa-miR-6870-3p hsa-miR-7106-5p hsa-miR-7155-5p hsa-miR-765 hsa-miR-8064 hsa-miR-8071 hsa-miR-8089 hsa-miR-8485 hsa-miR-937-3p
